Pseudomonas sp. CF600: curated Gene Ontology annotations
Source: UniProt-GOA
Evidence codes: IDA direct assay; IPI physical interaction; NAS non-traceable author statement

cytoplasm (cellular component, GO:0005737)
- P82997 (Glutathione S-transferase): located in, NAS PMID:11900268

extrachromosomal circular DNA (cellular component, GO:0005727)
- dmpL (Phenol 2-monooxygenase, oxygenase component DmpL): located in, IDA PMID:2254258
- dmpP (Phenol 2-monooxygenase, reductase component DmpP): located in, IDA PMID:2254258

4-hydroxy-2-oxovalerate aldolase activity (molecular function, GO:0008701)
- dmpG (4-hydroxy-2-oxovalerate aldolase): enables, IDA PMID:8419288

NAD binding (molecular function, GO:0051287)
- dmpF (Acetaldehyde dehydrogenase): enables, IDA PMID:8419288; enables, IDA PMID:12764229

NADP binding (molecular function, GO:0050661)
- dmpF: enables, IDA PMID:8419288

acetaldehyde dehydrogenase (acetylating, NAD+) activity (molecular function, GO:0008774)
- dmpF: enables, IDA PMID:8419288

glutathione transferase activity (molecular function, GO:0004364)
- P82997: enables, NAS PMID:11900268

manganese ion binding (molecular function, GO:0030145)
- dmpG: enables, IDA PMID:12764229

phenol 2-monooxygenase activity (molecular function, GO:0018662)
- dmpL: enables, IDA PMID:2254258
- dmpP: enables, IDA PMID:2254259

protein binding (molecular function, GO:0005515)
- dmpG: enables, IPI with UniProtKB:Q52060 PMID:8419288; enables, IPI with UniProtKB:Q52060 PMID:12764229
- dmpF: enables, IPI with UniProtKB:P51016 PMID:8419288; enables, IPI with UniProtKB:P51016 PMID:12764229

aerobic phenol-containing compound catabolic process (biological process, GO:0046191)
- dmpL: involved in, IDA PMID:225425
- dmpP: involved in, IDA PMID:2254259
